Organism: Caenorhabditis elegans
Source: WormBase anatomy annotations

Genes expressed here (1):
- lin-12 (lin-12/Notch intracellular domain): uncertain, WBPaper00002277

Structure: Z1.ppppa
post-embryonic cell of pedigree Z1.ppppa
Identifier: WBbt:0007676
Parent terms: is a post-embryonic cell; is a uterine pi cell (5L)
